Disease: severe nonproliferative diabetic retinopathy
Species: Rattus norvegicus
Database: Rat Genome Database disease ontology annotations
Identifier: DOID:8946
Synonyms: high risk non proliferative diabetic retinopathy; severe NPDR
Parent terms: is a background diabetic retinopathy
Evidence codes: ISS sequence or structural similarity

Genes annotated directly (1):
- Pdgfrb (platelet derived growth factor receptor beta): ISS from MouseDO
